abnormal liver weight
Mus musculus, Mouse Genome Informatics, Mammalian Phenotype annotations of single-gene genotypes

anomaly in the average weight of the bile-secreting exocrine gland

Identifier: MP:0004847
Synonyms: abnormal hepatic weight
Parent terms: is a abnormal liver size
Child terms with annotated genes: increased liver weight (132); decreased liver weight (106)

Genes whose perturbation gives this phenotype (2):
- Fgl1 (fibrinogen-like protein 1): Fgl1<tm1Cuko>/Fgl1<tm1Cuko> PMID:23483972
- Lep (leptin): Lep<ob>/Lep<ob> PMID:7815168

Further genes annotated to more specific terms (234):
Sik3 Bhmt Xylt2 Kl Sra1 Ffar4 Stard10 Osmr Abhd6 Wwox Lcn2 Chst14 Or12d17 Lgals3 Nr1h3 Saa3 Slc13a1 Kiss1 Plekhn1 Serpina12 Ifitm1 Gstz1 Wdfy2 Xrcc5 hubb
Snord116 Mirc13 Fgd5 Ghr Hint2 Igfbp2 Slc5a10 Sc5d Mgat3 Zfp521 Stx2 Orm2 Cnot6l Pygl Atr Dyrk1a Hnf1a Nr1h4 Gpr12 Klf3 Efemp1 Fads2 Klf6 Cdh5 Sox17
Mocos Bckdk Dusp1 Pla2g1b Pappa2 Ilrun Agpat2 Iigp1c Mapk6 Grb14 Nono Sgms1 Negr1 Whrn Mlxipl Ptn Cyp11b1 Igf2 Drd2 Prdx5 Ndfip1 Ids Hmgcs2 Igfbp3 Trp53inp1
Clspn Kbtbd2 Rcan2 Il1r1 Dnajc15 Lta Fhip2b Tmem263 2010003K11Rik Dedd Angptl3 Aip Txnip Mecp2 Fbxo38 Ldha Jund Arf6 Bmp5 Gpr61 Thra Kcnq1ot1 Tmem248 Wdr11 Snord50b
Gpat3 Hgsnat Mdk Tox Kmt2b Dguok Eif2ak4 Acox1 Acsl5 Opa3 Lgmn Alms1 Sertad2 Slc29a3 Xirp2 Trp53 Atp5if1 Lipa Igf2bp2 Gper1 Macroh2a2 Otc a Agt Arnt2
Ccdc92 Ppargc1b Oca2 Mss51 Bbs2 Stard4 Cdk5rap3 Pparg Decr1 Ncoa6 Rap1gds1 Slc25a24 Clca2 Pkhd1 Pkd2 Bscl2 Rdh1 Slc39a14 Met G6pc1 Phkb Zscan10 Gcgr Fnip1 Fbxl3
Atp6ap2 Urah Lrrc8c Bag3 C1qtnf7 Lncenc1 Ces2a Zbed6 Pik3c2g Nos3 Gba1 Cldn12 Cybrd1 Fabp2 Spi1 Mc4r Mdm2 Tnf Mstn Babam1 Fabp6 Mapk8ip1 Hif1an Notch3 Gtf2ird1
Mettl23 Gab1 Fabp5 Thoc2 Steap4 Nlrp3 Ncoa3 Fgf21 Aida Npy6r Kiss1r Crbn Ces1d Mat1a Grn Npc1 Hemgn Cav1 Ccng1 Alkbh7 Cxcl14 Prl Creld2 Marveld2 Eif3m
Pnlip Snord50a Fech Abcg5 G0s2 Nfe2l2 Gnmt Hpcal1 Gm16364 Ccdc3 Lgr4 Gpi1 Tkt Ahr Zbtb22 Senp1 Cyp1a1 Letmd1 Eif6 Sod2 Psap Prep Ldlr Cyp2c70 Dnajb9
Lepr Spin4 Akr1b7 Abcc2 Wars1 Mbd5 Selenbp1 Gpr101 Cyp27a1
